Organism: Sus scrofa
Source: Gene Ontology annotations
Aspect: molecular function
Evidence codes: IEA electronic annotation

Genes annotated directly (2):
- CERKL (ceramide kinase like): enables, IEA
- TRAF2 (TNF receptor associated factor 2): enables, IEA

Further genes annotated to more specific terms (12):
- RTN4R (reticulon 4 receptor)
- GLTPD2 (glycolipid transfer protein domain containing 2)
- LAMA1 (laminin subunit alpha 1)
- PSAP (prosaposin)
- GLTP (glycolipid transfer protein)
- CERT1 (ceramide transporter 1)
- EPDR1 (ependymin related 1)
- CLIP3 (CAP-Gly domain containing linker protein 3)
- PLEKHA8 (pleckstrin homology domain containing A8)
- VDAC2 (voltage dependent anion channel 2)
- MAG (myelin associated glycoprotein)
- CLN8 (CLN8 transmembrane ER and ERGIC protein)

GO term: sphingolipid binding
Binding to a sphingolipid, a class of lipids containing the long-chain amine diol sphingosine or a closely related base (a sphingoid).
Identifier: GO:0046625
Parent terms: is a lipid binding
Child terms with annotated genes: glycosphingolipid binding (7); ceramide binding (11)
